Organism: Homo sapiens
Source: singleCellBase
Tissue: Tibial articular cartilages

Markers, PMID 32616761 (1):
HTRA1

Cell type: Fibroblasts, Tibial articular cartilages
Subtypes: Synovial fibroblasts
Papers: Synovial cell cross-talk with cartilage plays a major role in the pathogenesis of osteoarthritis
